abnormal l5 dorsal root ganglion morphology
Mus musculus (genes given as human orthologs), Harmonizome dataset MPO Gene-Phenotype Associations

any structural anomaly of the group of nerve cell bodies located on the dorsal spinal roots within the vertebral column at the level of the fifth lumbar vertebra (Mammalian Phenotype Ontology, MP_0001022)

Link: http://www.informatics.jax.org/searches/Phat.cgi?id=MP:0001022
Set type: phenotype
Association: gene-phenotype associations from phenotyping studies of knockout mice
Measurement: association by various assays depending on phenotype

Genes (7):
NTF3 NTRK3 NGFR GALR2 GAL DOCK3 GDF15
